HuGE Navigator Gene-Phenotype Associations
Organism: Homo sapiens
Source: Harmonizome
Gene-phenotype associations extracted from published GWAS by automated text-mining

CSGALNACT1, MFN2 (Hereditary Sensory and Motor Neuropathy)
BMPR2, ESR1, SEMA4D, TBX2, TBX4, VDR (Bone Diseases, Developmental)
DRD2, DRD3, GBA1, HTR2A, HTR2C (Hypokinesia; Abnormally diminished motor activity. In contrast to paralysis, hypokinesia is not characterized by a lack of motor strength, but rather by a poverty of movement. The typical habitual movements (e.g., folding the arms, crossing the legs) are reduced in frequency. (Human Phenotype Ontology, HP_0002375))
F2, F5, LPL, PLAT, SERPINE1 (Intracranial Embolism and Thrombosis)
CDH5, CFH (Central Serous Chorioretinopathy)
APOE (Head Injuries, Closed)
AR, SRD5A2 (Disorders of Sex Development)
ALOX12B, ALOXE3, TGM1 (Ichthyosiform Erythroderma, Congenital)
COL7A1, IL31 (Epidermolysis Bullosa Dystrophica)
TLR8, TLR9 (Hemorrhagic Fever, Crimean)
TAGAP (Fissure in Ano)
ANOS1, FGF8, FGFR1, HESX1, PROK2, PROKR2 (Septo-Optic Dysplasia; Underdevelopment of the optic nerve and absence of the septum pellucidum. (Human Phenotype Ontology, HP_0100842))
AGT (Bronchial Spasm)
TCOF1 (Mandibulofacial Dysostosis; OMIM mapping confirmed by DO. [SN]. (Human Disease Ontology, DOID_2908))
ACE, ACTN3, GAA, PPARA (Glycogen Storage Disease Type II; A glycogen storage disease that has_material_basis_in deficiency of the lysosomal acid alpha-glucosidase enzyme resulting in damage to muscle and nerve cells due to an accumulation of glycogen in the lysosome. (Human Disease Ontology, DOID_2752))
CHN2, PRNP, RARB, RASA2, ZBTB38 (Kuru)
ALAD (Peroneal Neuropathies)
SCN5A (Bundle-Branch Block; Block of conduction of electrical impulses along the Bundle of His or along one of its bundle branches. (Human Phenotype Ontology, HP_0011710))
GSTM1, GSTP1, GSTT1, HP, NQO1 (Ascorbic Acid Deficiency)
MDM2, TP53 (Papilloma, Choroid Plexus)
ANTXR1, KDR, SP4, TEK (Vascular Malformations)
ACE, AGT, AGTR2, BMP4 (Multicystic Dysplastic Kidney; Multicystic dysplasia of the kidney is characterized by multiple cysts of varying size in the kidney and the absence of a normal pelvocaliceal system. The condition is associated with ureteral or ureteropelvic atresia, and the affected kidney is nonfunctional. (Human Phenotype Ontology, HP_0000003))
HLA-A, HLA-C, HLA-DQB1, HLA-DRB1 (Eye Infections, Viral)
ELP1 (Dysautonomia, Familial)
STX2, STXBP5 (von Willebrand Disease, Type 1)
ELN (Heart Aneurysm)
ACADSB, ACAT1, MMACHC, MMUT, PRODH (Amino Acid Metabolism, Inborn Errors)
CDKN2B, CDKN2B-AS1, MTAP, NF1 (Neurofibroma, Plexiform)
MT-TL1 (Kearns-Sayer Syndrome)
LIPA (Cholesterol Ester Storage Disease)
